Organism: Caenorhabditis elegans
Source: Alliance of Genome Resources disease annotations
Evidence codes: IEA electronic annotation

Associated genes (2):
- pat-2 (Integrin alpha pat-2): implicated via orthology, IEA based on ITGA2B (Hsa)
- pat-3 (Integrin beta pat-3): implicated via orthology, IEA based on ITGB3 (Hsa)

Disease: thrombocytopenia due to platelet alloimmunization
Identifier: DOID:1587
Synonyms: auto-immune thrombocytopenia; immune thrombocytopenia; thrombocytopenia due to immune destruction
Parent terms: is a thrombocytopenia
